microRNA set: mir-181
Species: Sus scrofa
Database: miEAA, miRBase Family precursor

microRNAs (6):
- ssc-mir-181d
- ssc-mir-181b-2
- ssc-mir-181b-1
- ssc-mir-181a-2
- ssc-mir-181c
- ssc-mir-181a-1
